Gene set: regulation of actin filament depolymerization
Species: Homo sapiens
Database: Harmonizome dataset GO Biological Process Annotations 2025
Description: Any process that modulates the frequency, rate or extent of the disassembly of actin filaments by the removal of actin monomers from a filament. (Gene Ontology, GO_0030834)
Link: http://amigo.geneontology.org/amigo/term/GO:0030834
Set type: biological process
Association: gene-biological process associations from curated gene annotations
Measurement: association by literature curation

Genes (13):
- PLEK (pleckstrin)
- PLEKHH2 (pleckstrin homology, MyTH4 and FERM domain containing H2)
- CFL2 (cofilin 2)
- PDXP (pyridoxal phosphatase)
- WDR1 (WD repeat domain 1)
- ASB2 (ankyrin repeat and SOCS box containing 2)
- MTPN (myotrophin)
- SEMA5A (semaphorin 5A)
- F2RL1 (F2R like trypsin receptor 1)
- PIK3CA (phosphatidylinositol-4,5-bisphosphate 3-kinase catalytic subunit alpha)
- LIMA1 (LIM domain and actin binding 1)
- VIL1 (villin 1)
- SH3BP1 (SH3 domain binding protein 1)
